GO term: t-UTP complex
Species: Candida albicans SC5314
Database: Gene Ontology annotations
Description: A protein complex that forms a subcomplex of the 90S preribosome and is required for the subsequent assembly of the rest of the preribosome. In S. cerevisiae, it is composed of Utp5p, Utp4p, Nan1p, Utp8p, Utp9p, Utp10 and Utp15p.
Identifier: GO:0034455
Synonyms: Nan1p-containing subcomplex of 90S preribosome
Parent terms: is a nuclear protein-containing complex; part of nucleolus
Aspect: cellular component
Evidence codes: IBA biological aspect of ancestor

Genes annotated directly (2):
- CAALFM_C114080WA (snoRNA-binding rRNA-processing protein): part of, IBA
- UTP4 (Utp4p): part of, IBA
